Organism: Canis lupus familiaris
Source: Gene Ontology annotations
Aspect: biological process
Evidence codes: IBA biological aspect of ancestor; IEA electronic annotation

Genes annotated directly (1):
- APOC3 (apolipoprotein C3): involved in, IEA; IBA

GO term: negative regulation of high-density lipoprotein particle clearance
Any process that decreases the rate, frequency or extent of high-density lipoprotein particle clearance. High-density lipoprotein particle clearance is the process in which a high-density lipoprotein particle is removed from the blood via receptor-mediated endocytosis and its constituent parts degraded.
Identifier: GO:0010987
Parent terms: is a regulation of high-density lipoprotein particle clearance; is a negative regulation of lipoprotein particle clearance
Regulates: negatively regulates high-density lipoprotein particle clearance
